# FAUC 113

Organism: Homo sapiens
Source: Probes & Drugs

Targets (9):
- ADRA1B (adrenoceptor alpha 1B): biochemical pActivity 6.62
- HTR1A (5-hydroxytryptamine receptor 1A): biochemical pActivity 5.85
- DRD2 (dopamine receptor D2): biochemical pActivity 5.5; cellular pActivity 5.52
- ADRA1D (adrenoceptor alpha 1D): biochemical pActivity 6.62
- DRD1 (dopamine receptor D1): biochemical pActivity 4.92; cellular pActivity 4.92
- DRD3 (dopamine receptor D3): biochemical pActivity 5.3; cellular pActivity 5.35
- ADRA1A (adrenoceptor alpha 1A): biochemical pActivity 6.62
- HTR2A (5-hydroxytryptamine receptor 2A): biochemical pActivity 6.42
- DRD4 (dopamine receptor D4): biochemical pActivity 8.44; cellular pActivity 8.48
